Organism: Homo sapiens
Source: ChEA3 tissue library, innate immunity
Content: genes co-expressed with the factor in samples of this tissue

Co-expressed genes (300):
MAP3K2, AHNAK, GRK3, SOS2, AGO4, CBL, GNAQ, DOCK11, HIPK1, ATXN1, STRN, HACD2, NSD1, SNX30, ANKRD13A, SPOPL, FOXJ2, ARPIN, PRKD3, MAN2A2, AFF1, MARF1, CNOT6L, DIAPH1, FAR1,
PAK2, IQGAP1, ACAP2, ROCK1, MAPK1, CCNY, RBL2, ASXL2, LRRFIP1, ATP10D, SPG11, BICD2, MLLT10, LPP, HOOK3, ATM, VPS13C, SF3B1, EIF2AK4, WNK1, PDPK1, MARCHF8, NUFIP2, BLTP2, BICRAL,
RAPGEF1, SYNJ1, RNF169, NOTCH2, SP3, HTT, DYRK2, OSBPL11, CREBL2, ZNF609, BIRC6, TBL1X, TRAPPC11, SP1, ZNF106, NIN, CNOT1, KLF11, ADCY7, XPO7, ZNF217, PTPRC, PARP4, ARFGEF1, KMT2C,
PIGCP1, RBPJ, MBNL1, CCDC88A, ARFGEF2, MBNL2, WIPF1, TRAPPC10, HEATR5A, AKAP13, CCSAP, TBC1D5, ZEB2, CDC50A, ACTR2, PIKFYVE, PTPRE, ZBTB44, UBR3, CD46, CEP350, ABHD2, CMTM6, USP34, ATG2B,
CRYBG3, NCOR1, IL13RA1, PPIP5K2, MTMR10, TGOLN2, DPP8, TMEM245, SSH2, CDK19, RALGAPB, NEK9, HERC1, MYCBP2, AHR, TAX1BP1, NCOA2, TACC1, EVI5, TSHZ1, WDR7, UBR2, SEC14L1, EVI2B, RHOT1,
ATP11A, MOB1A, GABPA, ZZEF1, PBRM1, EFCAB14, MAN2A1, SCAF11, MTHFR, TGFBR2, UBN1, RCOR1, SMARCA2, RAB11FIP1, ZNF318, CEP120, RANBP2, ZDHHC7, ADAM10, VPS8, KDM1B, MON2, USP32, SMG1, ZDHHC20,
SLC44A1, GAPVD1, DPYD, POGK, FAM120A, TBC1D2B, SULF2, EEIG2, TGFBR1, TET3, PLCL2, ZBTB1, ITPRID2, TRAPPC8, KDM2A, MAP3K3, VPS13D, SUFU, PRPF8, YY1, KLHL2, FGL2, ATXN7, WDR82, NCOA3,
WAC, ZBTB34, TRAK1, LPGAT1, TMED8, VPS54, SNX29, LDB1, SLF2, STT3B, UTRN, NBR1, ATAD2B, NIPBL, VHL, SMCR8, TASOR, RAPGEF6, PRR14L, RAB11FIP2, LYZ, YPEL2, STIM2, NR2C2, TUBGCP3,
IRAK3, DCAF8, UHMK1, PPM1F, SPEN, MTMR12, MBP, DOCK8, PHC3, ZNF652, HIPK3, CEP192, CPOX, RNF38, RIC1, ASAP1, STK38, AP4E1, R3HDM2, ATP7A, RASSF3, CDK13, RETREG2, PAPOLA, FAM91A1,
TMEM170B, DNAJC13, ARHGAP18, HOMER2, FGD6, ZFAND5, PPM1L, SNX14, MAP3K1, QSER1, AHCYL2, CYBB, PEX1, MINK1, WDFY3, PIK3C2A, LCORL, HERC3, PDS5A, RALBP1, ELF1, GPATCH2L, ALMS1, RBMS1P1, ATP11B,
LNPEP, HECA, EEA1, EP300, ZNF518A, ZFP91, TAF1, MCM3AP, DDX46, RBM44, BLTP1, NCOA4, KLHL36, MED14, CTDSP2, GPD1L, NCKAP1L, IL17RA, DICER1, SEL1L, MIS18BP1, VCL, MYSM1, WASHC5, CAB39,
SNRK, FGD4, KHNYN, WDTC1, SETX, UGGT1, MFSD6, CCDC6, PELI2, FRYL, TPP2, PPP1R12A, FLI1, DDI2, CIITA, ZNF736, ZNF641, UBXN4, ZNF592, PREX1, HLA-DPA1, MAPK14, BTBD1, LUZP1, KLF13

Transcription factor: FOXN3 (forkhead box N3)
